M.vlaa
Caenorhabditis elegans, Alliance of Genome Resources curated wild-type expression

Post-embryonic cell of pedigree M.vlaa.

Identifier: WBbt:0007180
Parent terms: is a post-embryonic cell; is a VML muscle; is a body wall muscle cell from M lineage

Genes expressed here (3):
- fozi-1 (Formin-homology and zinc finger domains protein 1): (Nematoda Life Stage, immunohistochemistry) PMID:17138663
- hlh-8 (Twist-related protein): (Nematoda Life Stage, immunohistochemistry) PMID:9716413; (Nematoda Life Stage, in situ reporter) PMID:9716413
- unc-130 (Forkhead box protein unc-130): (Nematoda Life Stage, in situ reporter) PMID:29155044; (Nematoda Life Stage, expression assay) PMID:29155044
